Organism: Homo sapiens
Source: DSigDB
Evidence: ChEMBL activity

Targets (4):
- BAZ2B (bromodomain adjacent to zinc finger domain 2B): Potency 39810.7 nM
- ALDH1A1 (aldehyde dehydrogenase 1 family member A1): Potency 3548.1 nM
- KDM4A (lysine demethylase 4A): Potency 22387.2 nM
- EHMT2 (euchromatic histone lysine methyltransferase 2): Potency 1412.5 nM

Compound: 2-Mercapto-4-phenylthiazole
